# PMC5596332-mmc3.xlsx-I L-Down-Unnamed 0

Organism: Homo sapiens
Source: Enrichr library Rummagene signatures
Set type: gene sets mined from supplementary tables of open-access papers
Resource: https://rummagene.com/

Labelled down (25):
AGT, AKT1, ATF4, CST5, EBF1, EGF, ELOVL2, ESR1, FOXM1, HSD17B13, HTT, INHA, KLF3, MMP3, MYCN, NUPR1, OGA, PIK3R1, PKD1, PPARG, PTEN, RARA, RASSF1, SYVN1, TP63

Study: PMC5596332
